Organism: Homo sapiens
Source: Enrichr library Rummagene kinases
Set type: gene sets mined from supplementary tables of open-access papers
Resource: https://rummagene.com/

Genes (424):
ADGRG6, RAB33A, AGBL1, FOSB, DUSP3, SZT2, ALKAL2, PLS3, SGK3, CCDC93, GHRHR, ELMO1, SMYD3, HDAC4, FEZ2, MAPK8IP3, PAPSS2, SLC12A7, RTN4RL1, PHEX, STX2, AIF1L, SLC34A1, CDH13, DMXL2,
NXPE3, C8orf44-SGK3, DPYSL3, SEZ6L2, INSIG1, HS3ST3B1, ACSBG1, HOXB9, DGKZ, GLI3, FAF2, SIRPG, KMT5A, MGAM2, TOX3, SERPIND1, CDH4, PEX14, RUNX1, USP10, TNIK, CLDN9, RNF168, SCN4B, NLRP7,
FBXO15, CYP26C1, ZC3H12A, FBXO25, HERC2, COL26A1, DDX28, TEX12, NCAPD3, NFIX, HLA-DRB1, LOXHD1, TRMT5, ADAMTSL1, KCNAB2, ARHGAP6, SPIB, E4F1, HLA-DQB1, CRISPLD1, VSNL1, ADARB2, MRPL33, HMGA1, DALRD3,
HAAO, SLIRP, NAALADL2, EMID1, PNPLA1, PIGG, ITSN2, STX17, SNRNP48, GADL1, MAPK9, AMZ1, OGFOD3, MB21D2, CSRP2, ZNF385B, SATB2, ZFHX3, CDK18, MLLT11, TPST1, SNX9, XPA, RTN4RL2, CREM,
CHST11, DPH1, PAF1, MGRN1, PDZD2, PCSK1, RNF6, NPAS2, DNAJC13, RCBTB2, SPTBN2, IZUMO2, INPP5A, MAGIX, ARID1B, SGTA, ZKSCAN2, NUP160, DCAF5, CWF19L1, VASN, SLC6A9, COL1A1, RORB, TRPV3,
ATP13A4, DIP2C, DNAJC21, PDE5A, TRAPPC9, SFT2D3, CTIF, AGO2, GPD2, MCM2, DDX54, UTP6, DNAAF5, HLA-DQB2, ARHGEF17, SIRPB1, AURKC, SLC17A4, MLLT6, YIPF4, CLRN2, GSTM3, UBE2E2, TCTN2, BBS5,
BABAM2, CCDC184, ARIH2, TGFBI, ANKRD45, ABHD16A, AFF3, ANKRD29, ORAI2, MCF2L, USP30, WWOX, MAK16, CDCA2, PATJ, H2AC19, UTF1, ROPN1L, SOWAHA, TANGO6, ABCB8, HOXC4, SSBP3, KLK6, GZF1,
FIGLA, GYG1, FANCD2, KDM4C, MAP1S, RCCD1, CNOT8, PLEC, YEATS2, NPLOC4, TBC1D5, SLC25A43, DIS3L2, SRGAP1, RTP1, PARP11, ZSCAN18, POM121L12, PEX5, CCDC60, ASCL4, PPP2R2C, CPVL, BAIAP2L2, ADGRD1,
H2AC18, TSC2, YIPF1, ZNF503, SETD6, PPP1R27, CDH18, VWA3B, PRPS2, FHIP1A, SDS, FAN1, GPRC5C, NDUFV2, TPD52L3, KRT39, ZDHHC16, ALG6, KCTD1, ARHGEF26, CCDC14, CLMP, HMG20B, SMCO4, SS18,
CSMD1, HPS1, VPS35L, MOV10L1, GULP1, ZDHHC14, LHX5, NLRP6, PAX6, PABPC5, CHMP1A, SPACA4, PEMT, CRISPLD2, MAP4, TAL1, SGCE, SLC43A1, SLC38A5, NXPH4, EBP, GLRA1, GFUS, SLC16A12, SLC22A23,
AFAP1, CACNA1C, NID1, HOXD10, SNED1, AP1M1, WNT3, APLP2, LDB3, DNAH17, RASSF2, DNMT1, MAP7, PDE4D, POR, ARHGEF10, PLA2G2C, SLC30A9, ABLIM1, PANK2, PCGF1, SORCS2, CPNE8, DMKN, HYLS1,
PRR5, MCCC2, HLA-DRB3, UBXN11, IQSEC2, ATP2C2, RRP12, CEP57L1, ARHGAP35, CADM2, TTC24, ODAD4, OPCML, MID1, RBM44, PDZD7, GLP2R, NXN, CLMN, HLA-DRB5, DLG2, MUC5B, SLC25A4, CDKL2, SGK1,
HPN, SIRT6, BCL6, CREBBP, TPK1, NUDT3, TRAPPC12, GPR63, SERPINE1, TENM2, LRP2, CCDC90B, PARVB, PTDSS2, TMEM100, COASY, LLGL2, DDB2, UBN2, PTCRA, DRAXIN, WWP2, FAM89A, RXFP3, CASK,
RRP1B, TAFA5, SRRM4, GRIN2A, RNF130, CYP24A1, TPM1, SYNPR, PGRMC1, WDR13, RIT2, CDKN2A, RANGAP1, NUAK1, PHF13, LAMA3, UBTD2, CAND2, PPP1R16A, EPC2, FNDC1, SPAG6, SPACDR, CDH1, HTR2B,
HSPA12B, PURG, MTMR7, NR2F1, ADAMTS17, SAMD4A, PSAP, SPRYD4, TENM4, LIMA1, CATIP, IGF2BP1, CC2D1B, SRSF5, LMNTD1, ARHGAP8, DCLK2, ZNF148, CNTN3, PDE7A, PDGFRL, UIMC1, NEBL, IFT52, LHPP,
CHRNA1, RGS20, DND1, PAX9, TCAF1, PRKAR1B, XBP1, ACCS, PITPNC1, WNT8B, MN1, HLA-DRB4, VAC14, MAN1C1, ATG13, CHEK1, RTL4, GRIA2, SDC3, EPN2, RALB, RYR1, QRFPR, TIAM1, ZCCHC10,
PRRC2A, ADD1, VCAN, PKD1L2, PALLD, ETS2, SF1, RPS6KC1, ANKAR, RPTOR, DUSP29, NLRP2, ZBTB20, SLX4IP, CTNNA2, USP9X, DENND2B, FARP2, ZNF365, NPEPPS, RPL9, USP2, NEU3, SYNPO2L

Set: PMC8145441-REVISED Supplementary Table 2 Light.Xlsx-G MSS HS BS-Gene MAP3K14
Study: PMC8145441
